# dorsal head epidermis primordium (part 2 of 2)

Organism: Drosophila melanogaster
Source: Alliance of Genome Resources curated wild-type expression

A(n) primordium that develops into some dorsal head epidermis. It develops from some dorsal head epidermis anlage.

Genes expressed here, continued:
- Inx2: (embryonic stage 9, RNA in situ); (embryonic stage 11, RNA in situ); 2 more
- Inx3: (embryonic stage 12, RNA in situ); (embryonic stage 11, RNA in situ)
- Iswi: (embryonic stage 9, RNA in situ); (embryonic stage 10, RNA in situ)
- jbug: (embryonic stage 9, RNA in situ); (embryonic stage 10, RNA in situ)
- jigr1: (embryonic stage 9, RNA in situ); (embryonic stage 10, RNA in situ)
- jing: (embryonic stage 12, RNA in situ); (embryonic stage 11, RNA in situ)
- Klp61F: (embryonic stage 9, RNA in situ); (embryonic stage 10, RNA in situ)
- klu: (embryonic stage 9, RNA in situ); (embryonic stage 10, RNA in situ)
- kni: (embryonic stage 11, RNA in situ); (embryonic stage 12, RNA in situ)
- knrl: (embryonic stage 9, RNA in situ); (embryonic stage 10, RNA in situ)
- ktub: (embryonic stage 10, RNA in situ); (embryonic stage 9, RNA in situ)
- kuk: (embryonic stage 10, RNA in situ); (embryonic stage 9, RNA in situ)
- L: (embryonic stage 10, RNA in situ); (embryonic stage 9, RNA in situ)
- l(1)sc: (embryonic stage 9, RNA in situ); (embryonic stage 10, RNA in situ)
- l(2)37Cb: (embryonic stage 11, RNA in situ); (embryonic stage 12, RNA in situ)
- l(2)k09913: (embryonic stage 10, RNA in situ); (embryonic stage 9, RNA in situ)
- l(3)neo38: (embryonic stage 10, RNA in situ); (embryonic stage 9, RNA in situ)
- La: (embryonic stage 9, RNA in situ); (embryonic stage 10, RNA in situ)
- Lac: (embryonic stage 11, RNA in situ); (embryonic stage 12, RNA in situ); 2 more
- LanA: (embryonic stage 12, RNA in situ); (embryonic stage 11, RNA in situ)
- Letm1: (embryonic stage 11, RNA in situ); (embryonic stage 12, RNA in situ)
- lin-28 (lin-28): (embryonic stage 10, RNA in situ); (embryonic stage 9, RNA in situ)
- link: (embryonic stage 9, RNA in situ); (embryonic stage 10, RNA in situ)
- Lint-O: (embryonic stage 10, RNA in situ); (embryonic stage 9, RNA in situ)
- loco: (embryonic stage 11, RNA in situ); (embryonic stage 12, RNA in situ)
- lok: (embryonic stage 10, RNA in situ); (embryonic stage 9, RNA in situ)
- lov: (embryonic stage 12, RNA in situ); (embryonic stage 9, RNA in situ); 2 more
- Lrch: (embryonic stage 9, RNA in situ); (embryonic stage 10, RNA in situ)
- Lrt: (embryonic stage 11, RNA in situ); (embryonic stage 12, RNA in situ); 2 more
- mab-21: (embryonic stage 10, RNA in situ); (embryonic stage 9, RNA in situ)
- mad2: (embryonic stage 9, RNA in situ); (embryonic stage 10, RNA in situ)
- MAGE (MAGE): (embryonic stage 9, RNA in situ); (embryonic stage 10, RNA in situ)
- mago: (embryonic stage 10, RNA in situ); (embryonic stage 9, RNA in situ)
- Map60: (embryonic stage 9, RNA in situ); (embryonic stage 10, RNA in situ)
- mars (mars): (embryonic stage 10, RNA in situ); (embryonic stage 9, RNA in situ)
- Mcm3 (Minichromosome maintenance 3): (embryonic stage 10, RNA in situ); (embryonic stage 9, RNA in situ)
- Mcm5: (embryonic stage 10, RNA in situ); (embryonic stage 9, RNA in situ)
- Med: (embryonic stage 9, RNA in situ); (embryonic stage 10, RNA in situ)
- MED17: (embryonic stage 10, RNA in situ); (embryonic stage 9, RNA in situ)
- Meltrin: (embryonic stage 12, RNA in situ); (embryonic stage 11, RNA in situ); 2 more
- Mes2: (embryonic stage 10, RNA in situ); (embryonic stage 9, RNA in situ)
- MESR3: (embryonic stage 10, RNA in situ); (embryonic stage 9, RNA in situ)
- milt: (embryonic stage 10, RNA in situ); (embryonic stage 9, RNA in situ)
- Mink (Mitotic spindle and nuclear protein): (embryonic stage 10, RNA in situ); (embryonic stage 9, RNA in situ)
- mira: (embryonic stage 10, RNA in situ); (embryonic stage 9, RNA in situ)
- mirr: (embryonic stage 9, RNA in situ); (embryonic stage 10, RNA in situ)
- Mitf: (embryonic stage 10, RNA in situ); (embryonic stage 11, RNA in situ); 2 more
- mld: (embryonic stage 10, RNA in situ); (embryonic stage 9, RNA in situ)
- Mnt: (embryonic stage 10, RNA in situ); (embryonic stage 9, RNA in situ)
- mod(mdg4): (embryonic stage 9, RNA in situ); (embryonic stage 10, RNA in situ)
- mRpL45: (embryonic stage 10, RNA in situ); (embryonic stage 9, RNA in situ)
- msps: (embryonic stage 9, RNA in situ); (embryonic stage 10, RNA in situ)
- ncd: (embryonic stage 9, RNA in situ); (embryonic stage 10, RNA in situ)
- nclb: (embryonic stage 10, RNA in situ); (embryonic stage 9, RNA in situ)
- Ndfip: (embryonic stage 10, RNA in situ); (embryonic stage 9, RNA in situ)
- Nek2: (embryonic stage 9, RNA in situ); (embryonic stage 10, RNA in situ)
- nerfin-1: (embryonic stage 10, RNA in situ); (embryonic stage 9, RNA in situ)
- NetA: (embryonic stage 10, RNA in situ); (embryonic stage 9, RNA in situ)
- Neu2: (embryonic stage 9, RNA in situ); (embryonic stage 10, RNA in situ)
- neur: (embryonic stage 10, RNA in situ); (embryonic stage 9, RNA in situ)
- Nhe2: (embryonic stage 10, RNA in situ); (embryonic stage 9, RNA in situ)
- NimC4: (embryonic stage 9, RNA in situ); (embryonic stage 10, RNA in situ)
- Nin: (embryonic stage 10, RNA in situ); (embryonic stage 9, RNA in situ)
- nkd (naked cuticle): (embryonic stage 12, RNA in situ); (embryonic stage 11, RNA in situ)
- Nnf1a (Nnf1a): (embryonic stage 9, RNA in situ); (embryonic stage 10, RNA in situ)
- noc: (embryonic stage 10, RNA in situ); (embryonic stage 9, RNA in situ)
- nop5: (embryonic stage 9, RNA in situ); (embryonic stage 10, RNA in situ)
- Nopp140: (embryonic stage 10, RNA in situ); (embryonic stage 9, RNA in situ)
- Nrt: (embryonic stage 9, RNA in situ); (embryonic stage 10, RNA in situ)
- nrv2: (embryonic stage 9, RNA in situ); (embryonic stage 10, RNA in situ)
- nub: (embryonic stage 10, RNA in situ); (embryonic stage 9, RNA in situ)
- nuf: (embryonic stage 9, RNA in situ); (embryonic stage 10, RNA in situ)
- Nup50: (embryonic stage 9, RNA in situ); (embryonic stage 10, RNA in situ)
- Nxt1: (embryonic stage 10, RNA in situ); (embryonic stage 9, RNA in situ)
- Obp99a: (embryonic stage 10, RNA in situ); (embryonic stage 9, RNA in situ)
- oc: (embryonic stage 9, RNA in situ); (embryonic stage 12, RNA in situ); 2 more
- Ocho: (embryonic stage 9, RNA in situ); (embryonic stage 12, RNA in situ); 2 more
- odd: (embryonic stage 9, RNA in situ); (embryonic stage 10, RNA in situ)
- ogre: (embryonic stage 11, RNA in situ); (embryonic stage 12, RNA in situ)
- Optix: (embryonic stage 10, RNA in situ); (embryonic stage 9, RNA in situ)
- Orc2: (embryonic stage 10, RNA in situ); (embryonic stage 9, RNA in situ)
- Orc5: (embryonic stage 10, RNA in situ); (embryonic stage 9, RNA in situ)
- Orc6: (embryonic stage 10, RNA in situ); (embryonic stage 9, RNA in situ)
- Orct2: (embryonic stage 9, RNA in situ); (embryonic stage 10, RNA in situ); 2 more
- Pak: (embryonic stage 12, RNA in situ); (embryonic stage 10, RNA in situ); 2 more
- path: (embryonic stage 12, RNA in situ); (embryonic stage 11, RNA in situ); 2 more
- pav: (embryonic stage 9, RNA in situ); (embryonic stage 10, RNA in situ)
- PCNA: (embryonic stage 9, RNA in situ); (embryonic stage 10, RNA in situ)
- Pdcd4: (embryonic stage 9, RNA in situ); (embryonic stage 10, RNA in situ)
- pdm2: (embryonic stage 9, RNA in situ); (embryonic stage 10, RNA in situ); 2 more
- phtm: (embryonic stage 10, RNA in situ); (embryonic stage 9, RNA in situ)
- phyl: (embryonic stage 10, RNA in situ); (embryonic stage 9, RNA in situ)
- Piezo: (embryonic stage 11, RNA in situ); (embryonic stage 12, RNA in situ); 2 more
- Pif1A: (embryonic stage 10, RNA in situ); (embryonic stage 9, RNA in situ)
- pita: (embryonic stage 10, RNA in situ); (embryonic stage 9, RNA in situ)
- pnt: (embryonic stage 10, RNA in situ); (embryonic stage 9, RNA in situ); 2 more
- Poc1: (embryonic stage 9, RNA in situ); (embryonic stage 10, RNA in situ)
- pod1: (embryonic stage 9, RNA in situ); (embryonic stage 10, RNA in situ)
- PolD1: (embryonic stage 10, RNA in situ); (embryonic stage 9, RNA in situ)
- Pop2: (embryonic stage 9, RNA in situ); (embryonic stage 10, RNA in situ)
- porin: (embryonic stage 9, RNA in situ); (embryonic stage 10, RNA in situ)
- Ppa: (embryonic stage 9, RNA in situ); (embryonic stage 10, RNA in situ)
- pros: (embryonic stage 10, RNA in situ); (embryonic stage 9, RNA in situ)
- Prp40: (embryonic stage 10, RNA in situ); (embryonic stage 9, RNA in situ)
- pths: (embryonic stage 9, RNA in situ); (embryonic stage 10, RNA in situ)
- Ptpmeg: (embryonic stage 10, RNA in situ); (embryonic stage 9, RNA in situ)
- Ptr: (embryonic stage 12, RNA in situ); (embryonic stage 11, RNA in situ); 2 more
- pxb: (embryonic stage 10, RNA in situ); (embryonic stage 9, RNA in situ)
- pzg: (embryonic stage 10, RNA in situ); (embryonic stage 9, RNA in situ)
- RalGPS: (embryonic stage 10, RNA in situ); (embryonic stage 9, RNA in situ)
- Ran (Ran): (embryonic stage 10, RNA in situ); (embryonic stage 9, RNA in situ)
- RanGAP: (embryonic stage 10, RNA in situ); (embryonic stage 9, RNA in situ)
- RapGAP1: (embryonic stage 9, RNA in situ); (embryonic stage 10, RNA in situ)
- rau: (embryonic stage 10, RNA in situ); (embryonic stage 9, RNA in situ)
- Rbbp5: (embryonic stage 9, RNA in situ); (embryonic stage 10, RNA in situ)
- Rbf: (embryonic stage 10, RNA in situ); (embryonic stage 9, RNA in situ)
- Rbf2: (embryonic stage 9, RNA in situ); (embryonic stage 10, RNA in situ)
- Rcc1: (embryonic stage 9, RNA in situ); (embryonic stage 10, RNA in situ)
- rdx: (embryonic stage 9, RNA in situ); (embryonic stage 10, RNA in situ)
- ref(2)P: (embryonic stage 10, RNA in situ); (embryonic stage 9, RNA in situ)
- REG (Proteasome regulator gamma): (embryonic stage 9, RNA in situ); (embryonic stage 10, RNA in situ)
- rept: (embryonic stage 10, RNA in situ); (embryonic stage 9, RNA in situ)
- REPTOR: (embryonic stage 9, RNA in situ); (embryonic stage 10, RNA in situ)
- RfC4: (embryonic stage 10, RNA in situ); (embryonic stage 9, RNA in situ)
- Rga: (embryonic stage 10, RNA in situ); (embryonic stage 9, RNA in situ)
- RhoGAP18B: (embryonic stage 12, RNA in situ); (embryonic stage 11, RNA in situ)
- RhoGAP71E: (embryonic stage 10, RNA in situ); (embryonic stage 9, RNA in situ)
- RhoGEF3: (embryonic stage 10, RNA in situ); (embryonic stage 9, RNA in situ)
- RhoGEF4: (embryonic stage 9, RNA in situ); (embryonic stage 10, RNA in situ)
- RhoU: (embryonic stage 10, RNA in situ); (embryonic stage 9, RNA in situ); 2 more
- Rif1: (embryonic stage 9, RNA in situ); (embryonic stage 10, RNA in situ)
- RNaseX25: (embryonic stage 10, RNA in situ); (embryonic stage 9, RNA in situ)
- rngo: (embryonic stage 10, RNA in situ); (embryonic stage 9, RNA in situ)
- RnpS1: (embryonic stage 10, RNA in situ); (embryonic stage 9, RNA in situ)
- RnrS (Ribonucleoside diphosphate reductase small subunit): (embryonic stage 9, RNA in situ); (embryonic stage 10, RNA in situ)
- row: (embryonic stage 9, RNA in situ); (embryonic stage 10, RNA in situ)
- RPA1: (embryonic stage 9, RNA in situ); (embryonic stage 10, RNA in situ)
- RPA2: (embryonic stage 10, RNA in situ); (embryonic stage 9, RNA in situ)
- Rrp1: (embryonic stage 10, RNA in situ); (embryonic stage 9, RNA in situ)
- Rtel1: (embryonic stage 9, RNA in situ); (embryonic stage 10, RNA in situ)
- rump: (embryonic stage 10, RNA in situ); (embryonic stage 9, RNA in situ)
- run: (embryonic stage 10, RNA in situ); (embryonic stage 9, RNA in situ)
- S: (embryonic stage 10, RNA in situ); (embryonic stage 9, RNA in situ)
- sala: (embryonic stage 9, RNA in situ); (embryonic stage 10, RNA in situ); 2 more
- salm: (embryonic stage 9, RNA in situ); (embryonic stage 12, RNA in situ); 2 more
- Sarm: (embryonic stage 12, RNA in situ); (embryonic stage 11, RNA in situ)
- Sce: (embryonic stage 10, RNA in situ); (embryonic stage 9, RNA in situ)
- scra: (embryonic stage 10, RNA in situ); (embryonic stage 9, RNA in situ)
- sd: (embryonic stage 10, RNA in situ); (embryonic stage 9, RNA in situ)
- Sdc: (embryonic stage 9, RNA in situ); (embryonic stage 10, RNA in situ)
- sdt: (embryonic stage 11, RNA in situ); (embryonic stage 12, RNA in situ)
- Sema5c: (embryonic stage 11, RNA in situ); (embryonic stage 9, RNA in situ); 2 more
- Septin2: (embryonic stage 9, RNA in situ); (embryonic stage 10, RNA in situ)
- seq: (embryonic stage 10, RNA in situ); (embryonic stage 9, RNA in situ)
- Set8: (embryonic stage 10, RNA in situ); (embryonic stage 9, RNA in situ)
- Sf3b2: (embryonic stage 10, RNA in situ); (embryonic stage 9, RNA in situ)
- Sf3b6: (embryonic stage 10, RNA in situ); (embryonic stage 9, RNA in situ)
- Sgsh: (embryonic stage 11, RNA in situ); (embryonic stage 12, RNA in situ)
- shg: (embryonic stage 11, RNA in situ); (embryonic stage 9, RNA in situ); 2 more
- Shrm: (embryonic stage 12, RNA in situ); (embryonic stage 11, RNA in situ); 2 more
- sip2: (embryonic stage 10, RNA in situ); (embryonic stage 9, RNA in situ)
- Sirt4: (embryonic stage 10, RNA in situ); (embryonic stage 9, RNA in situ)
- Sirup: (embryonic stage 9, RNA in situ); (embryonic stage 10, RNA in situ)
- siz: (embryonic stage 10, RNA in situ); (embryonic stage 9, RNA in situ)
- skd (skuld): (embryonic stage 9, RNA in situ); (embryonic stage 12, RNA in situ); 2 more
- skl: (embryonic stage 10, RNA in situ); (embryonic stage 9, RNA in situ)
- sktl: (embryonic stage 9, RNA in situ); (embryonic stage 10, RNA in situ)
- Slbp: (embryonic stage 10, RNA in situ); (embryonic stage 9, RNA in situ)
- slp2: (embryonic stage 10, RNA in situ); (embryonic stage 9, RNA in situ)
- smal: (embryonic stage 12, RNA in situ); (embryonic stage 9, RNA in situ); 2 more
- SMC2: (embryonic stage 10, RNA in situ); (embryonic stage 9, RNA in situ)
- smg: (embryonic stage 10, RNA in situ); (embryonic stage 9, RNA in situ)
- smo: (embryonic stage 11, RNA in situ); (embryonic stage 9, RNA in situ); 2 more
- sn: (embryonic stage 9, RNA in situ); (embryonic stage 10, RNA in situ)
- sna: (embryonic stage 10, RNA in situ); (embryonic stage 9, RNA in situ)
- Snr1: (embryonic stage 9, RNA in situ); (embryonic stage 10, RNA in situ)
- so: (embryonic stage 10, in situ reporter) PMID:18089014
- sob: (embryonic stage 10, RNA in situ); (embryonic stage 9, RNA in situ)
- SoxN: (embryonic stage 9, RNA in situ); (embryonic stage 10, RNA in situ)
- Spc105R: (embryonic stage 10, RNA in situ); (embryonic stage 9, RNA in situ); 2 more
- spi: (embryonic stage 11, RNA in situ); (embryonic stage 12, RNA in situ)
- spidey: (embryonic stage 10, RNA in situ); (embryonic stage 9, RNA in situ)
- SRPK: (embryonic stage 10, RNA in situ); (embryonic stage 9, RNA in situ)
- Stat92E: (embryonic stage 9, RNA in situ); (embryonic stage 12, RNA in situ); 2 more
- stau (staufen): (embryonic stage 10, RNA in situ); (embryonic stage 9, RNA in situ)
- sti: (embryonic stage 9, RNA in situ); (embryonic stage 10, RNA in situ)
- su(Hw): (embryonic stage 9, RNA in situ); (embryonic stage 10, RNA in situ)
- Su(var)3-7: (embryonic stage 10, RNA in situ); (embryonic stage 9, RNA in situ)
- Sulf1: (embryonic stage 10, RNA in situ); (embryonic stage 9, RNA in situ)
- Taf13: (embryonic stage 10, RNA in situ); (embryonic stage 9, RNA in situ)
- tap: (embryonic stage 9, RNA in situ); (embryonic stage 10, RNA in situ)
- Tet: (embryonic stage 9, RNA in situ); (embryonic stage 10, RNA in situ)
- TfAP-2: (embryonic stage 10, RNA in situ); (embryonic stage 9, RNA in situ)
- TfIIA-S: (embryonic stage 9, RNA in situ); (embryonic stage 10, RNA in situ)
- Thor: (embryonic stage 9, RNA in situ); (embryonic stage 10, RNA in situ)
- timeout: (embryonic stage 9, RNA in situ); (embryonic stage 10, RNA in situ)
- tkv: (embryonic stage 9, RNA in situ); (embryonic stage 10, RNA in situ)
- tld: (embryonic stage 9, RNA in situ); (embryonic stage 10, RNA in situ)
- tll: (embryonic stage 10, RNA in situ); (embryonic stage 9, RNA in situ)
- Tmem214: (embryonic stage 12, RNA in situ); (embryonic stage 10, RNA in situ); 2 more
- toc: (embryonic stage 9, RNA in situ); (embryonic stage 10, RNA in situ)
- Toll-6: (embryonic stage 9, RNA in situ); (embryonic stage 10, RNA in situ)
- Toll-7: (embryonic stage 11, RNA in situ); (embryonic stage 10, RNA in situ); 2 more
- toy: (embryonic stage 10, RNA in situ); (embryonic stage 9, RNA in situ)
- TP53INP: (embryonic stage 10, RNA in situ); (embryonic stage 9, RNA in situ)
- Traf4: (embryonic stage 10, RNA in situ); (embryonic stage 9, RNA in situ)
- trbl: (embryonic stage 10, RNA in situ); (embryonic stage 9, RNA in situ)
- Tre1: (embryonic stage 10, RNA in situ); (embryonic stage 9, RNA in situ)
- Trim9 (Tripartite motif containing 9): (embryonic stage 9, RNA in situ); (embryonic stage 10, RNA in situ)
- trn: (embryonic stage 9, RNA in situ); (embryonic stage 10, RNA in situ)
- trx: (embryonic stage 10, RNA in situ); (embryonic stage 9, RNA in situ)
- Ts: (embryonic stage 10, RNA in situ); (embryonic stage 9, RNA in situ)
- tsl: (embryonic stage 9, RNA in situ); (embryonic stage 10, RNA in situ)
- Tsp: (embryonic stage 9, RNA in situ); (embryonic stage 10, RNA in situ)
- Uba1: (embryonic stage 9, RNA in situ); (embryonic stage 10, RNA in situ)
- Uba5: (embryonic stage 12, RNA in situ); (embryonic stage 11, RNA in situ)
- velo: (embryonic stage 10, RNA in situ); (embryonic stage 9, RNA in situ)
- vls: (embryonic stage 10, RNA in situ); (embryonic stage 9, RNA in situ)
- wbl (windbeutel): (embryonic stage 12, RNA in situ); (embryonic stage 11, RNA in situ)
- wdn: (embryonic stage 10, RNA in situ); (embryonic stage 9, RNA in situ)
- wech: (embryonic stage 10, RNA in situ); (embryonic stage 9, RNA in situ)
- wg (wingless): (embryonic stage 9, RNA in situ); (embryonic stage 10, RNA in situ)
- wnd: (embryonic stage 10, RNA in situ); (embryonic stage 11, RNA in situ); 2 more
- Wnt4: (embryonic stage 10, RNA in situ); (embryonic stage 9, RNA in situ)
- wntD: (embryonic stage 9, RNA in situ); (embryonic stage 10, RNA in situ)
- x16: (embryonic stage 9, RNA in situ); (embryonic stage 10, RNA in situ)
- XNP: (embryonic stage 9, RNA in situ); (embryonic stage 10, RNA in situ)
- yellow-e3: (embryonic stage 9, RNA in situ); (embryonic stage 10, RNA in situ)
- yem: (embryonic stage 10, RNA in situ); (embryonic stage 9, RNA in situ)
- ZAP3: (embryonic stage 10, RNA in situ); (embryonic stage 9, RNA in situ)
- zf30C: (embryonic stage 10, RNA in situ); (embryonic stage 9, RNA in situ)
- Zn72D (Zinc-finger protein at 72D): (embryonic stage 10, RNA in situ); (embryonic stage 9, RNA in situ)

Identifier: FBbt:00015247
Parent terms: is a developing embryonic structure; is a head epidermis primordium; is a anterior ectoderm derivative; part of extended germ band embryo; part of dorsal closure embryo
